Phenotype: resistance to chemicals: decreased (lithium(1+))
Species: Nakaseomyces glabratus CBS 138
Database: Candida Genome Database phenotype annotations
Parent terms: is a resistance to chemicals: decreased

Genes whose perturbation gives this phenotype (1):
- ENA1: null, haploid, classical genetics PMID:20942808
